Organism: Homo sapiens
Source: ChEA3 tissue library, cervix
Content: genes co-expressed with the factor in samples of this tissue

Co-expressed genes (300):
PERM1, HSPA1L, C19orf47, DBNDD1, MOSPD3, TACO1, ALDH5A1, YJU2, TFF1, CASP2, ZBTB42, POP7, CNKSR1, C1orf50, RP11-756P10.3, DMBX1, TBC1D10B, RAC1P2, NRL, EEF1A1P5, POLR2J4, RP11-553P9.1, CTC-429P9.4, LRRTM4, RRS1,
TRUB2, SERTAD3, KRT8P18, TUBA5P, AC006486.9, PLEKHB1, TEKT3, EPS15L1, SMARCD1, KRT8P11, RNF10, MARCHF9, SHFL, HOXC5, CTD-3214H19.4, ARL2, MTCO3P12, PRORY, P2RX2, PPIAP13, RP11-805F19.4, NOXO1, RGS11, HNRNPA1P43, SNX18P12,
HNRNPABP1, MTMR12, HOXC13, KPTN, RP11-417N10.5, KRT18P51, PMCHL2, KRT8P24, RBMXP2, RP1-140J1.4, AIRIM, CCDC60, RAC1P4, ATP12A, CH17-125A10.1, SNX18P14, AC126365.1, MYH4, RP11-262D11.2, LGALS14, KRTAP5-4, SLC39A5, OR7E21P, HAVCR1, ZIC4,
MCHR2, CRB3, AC068044.1, RASL10A, ZFP1, FAM197Y2, MYH13, SPTSSB, DSCAM, SUN3, GLYATL2, SUCLG2P4, CTD-2349B8.1, UPK3B, POLR2I, RABEPK, GOLGA2P9, PCP4, AC145141.1, FRAT2, TAF4, GMIP, WFDC11, KNG1, LRRC43,
GPR4, DMGDH, UBE2SP2, TRAIP, BDKRB1, UGT2A1, ABCC13, AC138517.6, ZFP2, CYCSP35, EXD1, GDF5-AS1, INSL3, RPL12P42, CHMP4C, RNF31, AC004076.7, HHLA2, SRP72P2, EBNA1BP2, SLC35E1, NRROS, MACROD1, NUDT16L1, NDE1,
POU5F1B, LCN12, BHMT, COL28A1, TSPAN19, LANCL2, CDK8, URGCP, LRRC37A5P, AKIP1, PHF23, UNC93B1, GFRAL, TTLL10, MIER2, RAMP3, TAF6L, RNF223, NSG1, GRB14, RP11-153M7.3, UROS, ZNF574, CCDC144NL, PDE1B,
ZER1, SULT2B1, AC098614.2, TBL1X, PLD6, GFRA1, NOTO, RP11-302B13.1, ADCK1, ZNRF3, CLCN3P1, RAB36, RP11-457M11.6, GNGT1, SOX13, GDPD1, RP11-552F3.12, GPR27, TLR7, RP11-542C16.2, LLNLF-173C4.1, SHANK2, EPHA10, RELN, HOXC11,
THNSL1, CTB-50L17.14, HMGN2P3, GMEB2, UBAC1, AC104306.1, UBL4A, SKA2P1, DEDD2, ZNF346, LRRC3, DPCD, DNAAF5, TBXA2R, AL354828.2, PLPPR3, FAM180A, OGFOD3, GP2, NBEAP1, GET4, SLC35H1, TARS3, PPP1R14BP2, ZCWPW2,
SH2D4A, ZNF114, CRCP, CAMKK2, NPM3, LAMB4, C12orf43, TMEM86A, B4GALT3, VPS72, AC000089.3, CLUL1, LDLRAP1, CCL16, TMC1, TRIM37, BEST3, CPSF7, BCAS3, HDAC11, FSD1, RNF8, LGMN, FANCD2OS, ZNF581,
PPM1F, NAP1L1P1, PPM1D, CHRNA3, PAM16, CTC-559E9.6, UTP4, RP4-673D20.3, SNHG32, MECP2, PRMT6, HERC2P5, OTUD5, PANO1, PDE6D, TST, COL9A1, PPP1R13B, RNF40, TRMT2B, HERC2P8, UBAP1L, WWP2, TBC1D22A, RPAP1,
NPM1P27, TOR1B, RP11-483K5.2, TEAD4, RPS3, PANK4, KCNK3, TKFC, HMGB1P1, ZNF212, SLC30A8, RP11-648O15.1, ARL5C, SCAMP4, RPS11P6, GREB1, CACNG4, PRKACA, KCNMB2, DIABLO, SRCAP, ZNF418, SLC39A3, WDR72, ZNF526,
C17orf67, GSK3A, ACD, UBTF, DCC, DNAJA3, PYCR2, PGAM5, KCNAB3, SRP68, ATP5MF-PTCD1, ZNF783, ZBTB7A, FGD1, SNX29P2, ABCF2, RP11-74M13.4, DEDD, GSG1, B4GAT1, CALM2P2, NTMT1, PYROXD2, CLASRP, NCAPH

Transcription factor: NRF1 (nuclear respiratory factor 1)
